mitochondrial glutamyl-tRNA aminoacylation
Saccharomyces cerevisiae S288C, Gene Ontology annotations

The process of coupling glutamate to glutamyl-tRNA in a mitochondrion, catalyzed by glutamyl-tRNA synthetase. In tRNA aminoacylation, the amino acid is first activated by linkage to AMP and then transferred to either the 2'- or the 3'-hydroxyl group of the 3'-adenosine residue of the tRNA.

Identifier: GO:0070149
Parent terms: is a glutamyl-tRNA aminoacylation; is a tRNA aminoacylation for mitochondrial protein translation
Aspect: biological process
Evidence codes: IC inferred by curator

Genes annotated directly (1):
- MSE1 (glutamate--tRNA ligase MSE1): involved in, IC PMID:7607232
